Organism: Homo sapiens
Source: miEAA, miRBase Seed family mature

microRNAs (1):
hsa-miR-3943

microRNA set: AGCCCCC
